TG(24:0/22:5(4Z,7Z,10Z,13Z,16Z)/22:6(4Z,7Z,10Z,13Z,16Z,19Z))
Homo sapiens, Harmonizome dataset HMDB Metabolites of Enzymes

Link: http://www.hmdb.ca/metabolites/HMDB47555
Set type: metabolite
Association: protein-metabolite associations by manual literature curation
Measurement: association by literature curation

Genes (34):
- APOA1 (apolipoprotein A1)
- LIPF (lipase F, gastric type)
- APOA5 (apolipoprotein A5)
- CETP (cholesteryl ester transfer protein)
- APOE (apolipoprotein E)
- APOA4 (apolipoprotein A4)
- LIPC (lipase C, hepatic type)
- PLB1 (phospholipase B1)
- MOGAT2 (monoacylglycerol O-acyltransferase 2)
- PNPLA3 (patatin like domain 3, 1-acylglycerol-3-phosphate O-acyltransferase)
- MTTP (microsomal triglyceride transfer protein)
- CEL (carboxyl ester lipase)
- APOC3 (apolipoprotein C3)
- PNLIPRP2 (pancreatic lipase related protein 2 (gene/pseudogene))
- LIPE (lipase E, hormone sensitive type)
- LPL (lipoprotein lipase)
- LIPG (lipase G, endothelial type)
- CPT1B (carnitine palmitoyltransferase 1B)
- PNLIP (pancreatic lipase)
- APOB (apolipoprotein B)
- DGAT1 (diacylglycerol O-acyltransferase 1)
- LIPA (lipase A, lysosomal acid type)
- MGLL (monoglyceride lipase)
- CES1 (carboxylesterase 1)
- CPT2 (carnitine palmitoyltransferase 2)
- PNPLA4 (patatin like domain 4, phospholipase and triacylglycerol lipase)
- P4HB (prolyl 4-hydroxylase subunit beta)
- SLC27A1 (solute carrier family 27 member 1)
- CPT1A (carnitine palmitoyltransferase 1A)
- PNLIPRP1 (pancreatic lipase related protein 1)
- CD36 (CD36 molecule (CD36 blood group))
- MOGAT3 (monoacylglycerol O-acyltransferase 3)
- DGAT2 (diacylglycerol O-acyltransferase 2)
- MOGAT1 (monoacylglycerol O-acyltransferase 1)
